Gene list: MP_THIN_HAIR_SHAFT
Species: Mus musculus
Database: MSigDB 2026.2.Mm, Mammalian Phenotype Ontology
Description: the average diameter of coat hair is less than the average diameter of hair from normal individuals
Exact source: MP:0009351

Members (6):
Ppp1r13l, Acp2, Sgk3, Gsdma3, Tgm3, Bcat2
